GO term: positive regulation of vascular endothelial growth factor production
Species: Bos taurus
Database: Gene Ontology annotations
Description: Any process that increases or activates the frequency, rate, or extent of production of vascular endothelial growth factor.
Identifier: GO:0010575
Parent terms: is a positive regulation of cytokine production; is a regulation of vascular endothelial growth factor production
Regulates: positively regulates vascular endothelial growth factor production
Aspect: biological process
Evidence codes: IBA biological aspect of ancestor; IEA electronic annotation; ISS sequence or structural similarity

Genes annotated directly (5):
- HIF1A (hypoxia inducible factor 1 subunit alpha): involved in, IEA; ISS
- SULF1 (sulfatase 1): involved in, IBA
- CXCL17 (C-X-C motif chemokine ligand 17): involved in, ISS; IBA; IEA
- BSG (basigin): involved in, ISS
- SULF2 (sulfatase 2): involved in, IBA; IEA

Genes annotated directly: involved in, IEA (11):
- IL1B (interleukin 1 beta)
- GATA4 (GATA binding protein 4)
- C5 (complement C5)
- IL6 (interleukin 6)
- C3 (complement C3)
- HPSE (heparanase)
- CYP1B1 (cytochrome P450 family 1 subfamily B member 1)
- CCBE1 (collagen and calcium binding EGF domains 1)
- RELA (RELA proto-oncogene, NF-kB subunit)
- EIF2AK3 (eukaryotic translation initiation factor 2 alpha kinase 3)
- BRCA1 (BRCA1 DNA repair associated)
